Gene set: Hepatitis
Species: Homo sapiens
Database: Enrichr library Jensen DISEASES
Set type: genes associated with a disease
Resource: http://diseases.jensenlab.org/

Genes (46):
- STAT1 (signal transducer and activator of transcription 1)
- PDLIM5 (PDZ and LIM domain 5)
- SOS1 (SOS Ras/Rac guanine nucleotide exchange factor 1)
- KRAS (KRas proto-oncogene, GTPase)
- MAVS (mitochondrial antiviral signaling protein)
- TIMP1 (TIMP metallopeptidase inhibitor 1)
- IFNA17 (interferon alpha 17)
- CP (ceruloplasmin)
- BCHE (butyrylcholinesterase)
- CD69 (CD69 molecule)
- AKR1B1 (aldo-keto reductase family 1 member B)
- KCNH1 (potassium voltage-gated channel subfamily H member 1)
- HBE1 (hemoglobin subunit epsilon 1)
- GAL (galanin and GMAP prepropeptide)
- IFT81 (intraflagellar transport 81)
- ASZ1 (ankyrin repeat, SAM and basic leucine zipper domain containing 1)
- FGL2 (fibrinogen like 2)
- CD1D (CD1d molecule)
- IFNL2 (interferon lambda 2)
- FASLG (Fas ligand)
- RIT2 (Ras like without CAAX 2)
- IL4 (interleukin 4)
- CD8A (CD8 subunit alpha)
- IFNL1 (interferon lambda 1)
- SMOC1 (SPARC related modular calcium binding 1)
- IFNA1 (interferon alpha 1)
- BMPER (BMP binding endothelial regulator)
- ATP7B (ATPase copper transporting beta)
- ISG20 (interferon stimulated exonuclease gene 20)
- IFNL3 (interferon lambda 3)
- TNFRSF1B (TNF receptor superfamily member 1B)
- FBL (fibrillarin rRNA 2'-O-methyltransferase)
- IFNB1 (interferon beta 1)
- GPT2 (glutamic--pyruvic transaminase 2)
- CPE (carboxypeptidase E)
- ADAM17 (ADAM metallopeptidase domain 17)
- CXCL10 (C-X-C motif chemokine ligand 10)
- SLC26A5 (solute carrier family 26 member 5)
- IL2 (interleukin 2)
- F9 (coagulation factor IX)
- AFP (alpha fetoprotein)
- RAF1 (Raf-1 proto-oncogene, serine/threonine kinase)
- CD4 (CD4 molecule)
- IFNA2 (interferon alpha 2)
- CD40LG (CD40 ligand)
- MX1 (MX dynamin like GTPase 1)
